Organism: Candida albicans SC5314
Source: Gene Ontology annotations
Aspect: biological process
Evidence codes: IEA electronic annotation

Genes annotated directly (1):
- MAD2 (spindle checkpoint protein): acts upstream of or within, IEA

Further genes annotated to more specific terms (10):
- CAALFM_C600260WA (ubiquitin-conjugating protein)
- IPL1 (aurora kinase)
- CAALFM_C604120CA (uncharacterized protein)
- CAALFM_C112660WA (coiled-coil domain-containing protein)
- MPS1 (serine/threonine/tyrosine protein kinase)
- BUB1 (protein kinase)
- BUB2 (Bub2p)
- SGO1 (Sgo1p)
- GLE2 (RNA export factor)
- BUB3 (Bub3p)

GO term: negative regulation of mitotic metaphase/anaphase transition
Any process that stops, prevents, or reduces the frequency, rate or extent of the cell cycle process in which a cell progresses from metaphase to anaphase during mitosis, triggered by the activation of the anaphase promoting complex by Cdc20/Sleepy homolog which results in the degradation of Securin.
Identifier: GO:0045841
Synonyms: down regulation of mitotic metaphase/anaphase transition; down-regulation of mitotic metaphase/anaphase transition; downregulation of mitotic metaphase/anaphase transition
Parent terms: is a regulation of mitotic metaphase/anaphase transition; is a negative regulation of mitotic nuclear division; is a negative regulation of mitotic cell cycle phase transition; is a negative regulation of metaphase/anaphase transition of cell cycle; is a negative regulation of mitotic sister chromatid separation
Regulates: negatively regulates metaphase/anaphase transition of mitotic cell cycle
Child terms with annotated genes: mitotic spindle assembly checkpoint signaling (11)
